Organism: Rattus norvegicus
Source: Gene Ontology annotations
Aspect: biological process
Evidence codes: IDA direct assay; IEA electronic annotation; ISO sequence orthology

Genes annotated directly (2):
- Sult1e1 (sulfotransferase family 1E member 1): involved in, IEA; ISO
- Ugt1a7c (UDP glucuronosyltransferase 1 family, polypeptide A7C): involved in, IDA PMID:15502008

GO term: estrogen catabolic process
The chemical reactions and pathways resulting in the breakdown of estrogens, C18 steroid hormones that can stimulate the development of female sexual characteristics. Also found in plants.
Identifier: GO:0006711
Synonyms: estrogen breakdown; estrogen catabolism; estrogen degradation; oestrogen catabolic process; oestrogen catabolism
Parent terms: is a steroid catabolic process; is a estrogen metabolic process; is a hormone catabolic process
